Organism: Homo sapiens
Source: TransmiR v3, literature

Activated microRNAs (1):
- hsa-mir-21: K562, Luciferase reporter assay; PMID 29100302

Transcription factor: SOAT1 (sterol O-acyltransferase 1)
